# B4GALT7

Organism: Homo sapiens
Source: Harmonizome dataset Pathway Commons Protein-Protein Interactions
Set type: interacting protein
Association: protein-protein associations from low-throughput or high-throughput protein-protein interaction data
Measurement: association by data aggregation

xylosylprotein beta 1,4-galactosyltransferase, polypeptide 7. This gene is a member of the beta-1,4-galactosyltransferase (beta4GalT) family. Family members encode type II membrane-bound glycoproteins that appear to have exclusive specificity for the donor substrate UDP-galactose. Each beta4GalT member has a distinct function in the biosynthesis of different glycoconjugates and saccharide structures. As type II membrane proteins, they have an N-terminal hydrophobic signal sequence that directs the protein to the Golgi apparatus which then remains uncleaved to function as a transmembrane anchor. The enzyme encoded by this gene attaches the first galactose in the common carbohydrate-protein linkage (GlcA-beta1,3-Gal-beta1,3-Gal-beta1,4-Xyl-beta1-O-Ser) found in proteoglycans. This enzyme differs from other beta4GalTs because it lacks the conserved Cys residues found in beta4GalT1-beta4GalT6 and it is located in cis-Golgi instead of trans-Golgi. Mutations in this gene have been associated with the progeroid form of Ehlers-Danlos syndrome. [provided by RefSeq, Oct 2009] (NCBI Entrez Gene Database, 11285)

Genes (20):
- AGRN (agrin)
- BCAN (brevican)
- BGN (biglycan)
- CSPG4 (chondroitin sulfate proteoglycan 4)
- CSPG5 (chondroitin sulfate proteoglycan 5)
- DCN (decorin)
- GPC1 (glypican 1)
- GPC2 (glypican 2)
- GPC3 (glypican 3)
- GPC4 (glypican 4)
- GPC5 (glypican 5)
- GPC6 (glypican 6)
- HSPG2 (heparan sulfate proteoglycan 2)
- MAX (MYC associated transcriptional regulator X)
- NCAN (neurocan)
- SDC1 (syndecan 1)
- SDC2 (syndecan 2)
- SDC3 (syndecan 3)
- SDC4 (syndecan 4)
- VCAN (versican)

Link: http://www.ncbi.nlm.nih.gov/gene/11285
